Organism: Mus musculus
Source: miEAA, miRWalk GO mature

microRNAs (1):
mmu-miR-34b-5p

microRNA set: GO0032036 myosin heavy chain binding
